Gene list: NRL
Species: Homo sapiens
Database: Harmonizome dataset Pathway Commons Protein-Protein Interactions
Description: neural retina leucine zipper. This gene encodes a basic motif-leucine zipper transcription factor of the Maf subfamily. The encoded protein is conserved among vertebrates and is a critical intrinsic regulator of photoceptor development and function. Mutations in this gene have been associated with retinitis pigmentosa and retinal degenerative diseases. [provided by RefSeq, Jul 2008] (NCBI Entrez Gene Database, 4901)
Link: http://www.ncbi.nlm.nih.gov/gene/4901
Set type: interacting protein
Association: protein-protein associations from low-throughput or high-throughput protein-protein interaction data
Measurement: association by data aggregation

Genes (3):
CRX, FIZ1, EDF1
